# negative regulation of cardiac muscle cell apoptotic process

Organism: Macaca mulatta
Source: Gene Ontology annotations
Aspect: biological process
Evidence codes: IEA electronic annotation; ISS sequence or structural similarity

Any process that decreases the rate or extent of cardiac cell apoptotic process, a form of programmed cell death induced by external or internal signals that trigger the activity of proteolytic caspases whose actions dismantle a cardiac muscle cell and result in its death.

Genes annotated directly (1):
- ADRB2 (adrenoceptor beta 2): involved in, IEA; ISS

Genes annotated directly: involved in, IEA (8):
- ATP5IF1 (ATP synthase inhibitory factor subunit 1)
- GATA4 (GATA binding protein 4)
- GPR35 (G protein-coupled receptor 35)
- HAND2 (heart and neural crest derivatives expressed 2)
- MDK (midkine)
- NKX2-5 (NK2 homeobox 5)
- NOL3 (nucleolar protein 3)
- PPP1R10 (protein phosphatase 1 regulatory subunit 10)

Identifier: GO:0010667
Synonyms: down regulation of cardiac muscle cell apoptosis; down-regulation of cardiac muscle cell apoptosis; downregulation of cardiac muscle cell apoptosis
Parent terms: is a negative regulation of striated muscle cell apoptotic process; is a regulation of cardiac muscle cell apoptotic process
Regulates: negatively regulates cardiac muscle cell apoptotic process
